LU-139
Homo sapiens, Harmonizome dataset COSMIC Cell Line Gene CNV Profiles

A immortal human cell line cell that has the characteristics: Small cell carcinoma, classic type (Cell Line Ontology, CLO_0050031)

Set type: cell line
Association: gene-cell line associations by copy number variation of gene across cell lines
Measurement: copy number variation by microarray

Low copy number (15):
- HNRNPCL1 (heterogeneous nuclear ribonucleoprotein C like 1)
- PRAMEF11 (PRAME family member 11)
- LOC649330
- PRAMEF1 (PRAME family member 1)
- LOC646214 (p21 (RAC1) activated kinase 2 pseudogene)
- CHEK2P2 (CHEK2 pseudogene 2)
- GOLGA8CP (golgin A8 family member C, pseudogene)
- GOLGA6L6 (golgin A6 family like 6 (gene/pseudogene))
- HERC2P7 (HERC2 pseudogene 7)
- POTEB (POTE ankyrin domain family member B)
- NF1P2 (neurofibromin 1 pseudogene 2)
- NBEAP1 (neurobeachin pseudogene 1)
- HERC2P3 (HERC2 pseudogene 3)
- PSG4 (pregnancy specific beta-1-glycoprotein 4)
- LOC284344 (uncharacterized LOC284344)
